PMC3185509__F1
Homo sapiens, Harmonizome dataset PFOCR Pathway Figure Associations 2023

Activation of antiviral and proinflammatory responses during HSV infections (Pathway Figure Optical Character Recognition, )

Study: PMC3185509
Link: https://pfocr.wikipathways.org/figures/PMC3185509__F1.html
Set type: pathway

Genes (8):
IRF3, IRF7, MAPKAP1, MAVS, MYD88, TLR2, TLR3, TLR9
